Organism: Mus musculus
Source: miEAA, GO Annotations indirect mature

microRNAs (1):
mmu-let-7b-5p

microRNA set: regulation of cellular component organization (GO:0051128)
